Organism: Homo sapiens
Source: Enrichr library Rummagene signatures
Set type: gene sets mined from supplementary tables of open-access papers
Resource: https://rummagene.com/

Labelled down (39):
ACACA, AKT3, CHSY1, COG2, COP1, EMC2, ENPP1, EPRS1, ETNK1, EYA4, FOXJ3, GIGYF2, HNRNPU, IMMP2L, KPNB1, MAP3K5, NFAT5, PDCD11, PDE3B, PRPSAP2, PYGL, QKI, RAB23, RAD18, SATB1,
SEC22A, SMARCA5, SRPK1, SYNE1, TENT4A, TOP2A, UBR5, USP34, VKORC1, VWA8, XPO1, ZNF483, ZNF516, ZNF638

Set: PMC5702449-Table5.XLS-down-GeneName
Study: PMC5702449
